Organism: Homo sapiens
Source: Enrichr library Rummagene signatures
Set type: gene sets mined from supplementary tables of open-access papers
Resource: https://rummagene.com/

Labelled down (23):
APOA4, FCGBP, FETUB, PNP, KYNU, KMO, ZG16, CCL8, TFF3, CCL13, HAAO, IDO2, CD74, TDO2, TYROBP, KYAT1, CCL5, CCR10, TREM2, HLA-DMA, C1QC, C1QB, CCL11

Gene set: PMC8828848-41598 2022 6001 MOESM3 ESM.xlsx-STRING PPI Stats Down--Unnamed 1
Study: PMC8828848
